positive regulation of immune effector process
Mus musculus, miEAA, miRPathDB GO Biological process mature

microRNAs (18):
- mmu-miR-1224-5p
- mmu-miR-1968-5p
- mmu-miR-291a-5p
- mmu-miR-291b-5p
- mmu-miR-3058-5p
- mmu-miR-3074-1-3p
- mmu-miR-3077-3p
- mmu-miR-328-3p
- mmu-miR-331-3p
- mmu-miR-335-5p
- mmu-miR-3475-3p
- mmu-miR-378a-3p
- mmu-miR-409-3p
- mmu-miR-486a-5p
- mmu-miR-486b-5p
- mmu-miR-493-3p
- mmu-miR-5133
- mmu-miR-673-3p
